# G1/S-Specific Transcription

Organism: Homo sapiens
Source: miEAA, miRPathDB Reactome mature

microRNAs (12):
hsa-miR-24-3p, hsa-miR-4515, hsa-miR-193b-3p, hsa-miR-193a-3p, hsa-miR-548at-3p, hsa-miR-548ay-3p, hsa-miR-34a-5p, hsa-miR-205-5p, hsa-miR-935, hsa-miR-5693, hsa-miR-675-5p, hsa-miR-192-5p
